Organism: Mus musculus
Source: TargetScan Mouse
Method: predicted from conserved seed matches in 3' UTRs; 8mer sites are usually the strongest, then 7mer-m8 and 7mer-A1

Predicted targets whose best site is 3comp (2):
- Cacnb2 (calcium channel, voltage-dependent, beta 2 subunit)
- Smad2 (SMAD family member 2)

Predicted targets whose best site is 7mer-1a (45):
Cacna1d, Marchf3, Slc30a4, Strbp, Cplx2, Cramp1, Plcb4, Kpna4, Nfib, Kif2a, Zfp652, Fndc3b, Itsn1, Runx1t1, Pgm3, Atxn7l3b, Clcn3, Phf21b, Cyb561d1, Anxa7, Kcna4, Ccnd2, Ubr2, Celf6, Xpo1,
Cdh2, Ldhd, Coq10b, Nrg3, Nbea, Taco1, Hoxc5, Mfap3l, Thrb, Agfg1, Kcng3, Man2a1, Ppp3r1, Nhs, Ptch1, Nfia, Sytl5, Vmp1, Ammecr1, Myef2

Predicted targets whose best site is 7mer-m8 (50):
Csmd1, Bach2, Slitrk1, Unc5d, Stum, Tenm1, Mb21d2, Lrrtm2, Parp8, Dnajc14, Chic2, Trnt1, Kcnh7, Rock1, Srsf1, Ahsa2, Gabrb2, Zfp2, Mex3b, Cxxc4, Elavl4, Zic3, Camk1d, Slc26a3, Ntrk3,
Cdkn1b, Ccser1, Nkx6-1, Hmgb3, Zfp318, Nova2, Hgf, Smc6, Synj1, Slc71a2, Mef2a, Gm5084, Bdnf, Mtx3, Arf4, Rlim, Pthlh, Cygb, Stk24, Rps6ka3, Magi2, Gm6104, Heca, Phf20l1, Mtmr6

Predicted targets whose best site is 8mer (86):
Wsb1 Setbp1 Rap2b Zfyve16 Fgf14 AA986860 Pptc7 Arpc5 Higd1a Nectin3 Tdrd5 Slc25a36 Mstn Tank Dmd Clock Tbc1d14 Celf4 Rbak D630045J12Rik Epc2 Nlgn1 Foxp2 Adgrb3 Tnrc6a
Cacna2d1 Htr5a Cebpa Lmcd1 Tcf4 Dennd5b Cdin1 Atg7 Map1b Wdfy3 Mrs2 Sort1 Ptprs Samd4 Kcnb1 Btg3 Pax6 Pax5 Eif5 Capn2 Ago2 Actr3 Lin7a Yars1 Chd7
Myo5a Trps1 Pitpna Has2 Irs4 Trim36 Phtf2 Tnrc6c Ccdc122 Hcn1 Stc1 Nav3 Dag1 Slc20a2 Adipor2 Ippk Phlpp1 Tbc1d15 Kcnq5 Grsf1 Ttc5 Trp53inp1 Tnrc6b Ythdf3 Pax3
Gucy1a2 Wdr44 Prdm16 Med13l Stk35 Slc17a6 Gphn P2ry1 Ric1 Hnrnpa2b1 Neurod1

microRNA family: miR-190-5p
